# Pigmentary Retinal Dystrophy

Organism: Homo sapiens
Source: Harmonizome dataset DisGeNET Gene-Disease Associations
Set type: disease
Association: gene-disease associations curated from genetic association studies
Measurement: genetic association by data aggregation from genome-wide association and other genetic association studies

Genes (9):
- ERG (ETS transcription factor ERG)
- KCNMA1 (potassium calcium-activated channel subfamily M alpha 1)
- LAMP2 (lysosome associated membrane protein 2)
- PEX1 (peroxisomal biogenesis factor 1)
- RDH12 (retinol dehydrogenase 12)
- RDH5 (retinol dehydrogenase 5)
- RHO (rhodopsin)
- RLBP1 (retinaldehyde binding protein 1)
- RPE65 (retinoid isomerohydrolase RPE65)

Link: https://www.disgenet.org/browser/0/1/0/C4551633
